# phospholipid biosynthetic process

Organism: Mus musculus
Source: miEAA, miRPathDB GO Biological process mature

microRNAs (2):
mmu-miR-687, mmu-miR-3113-5p
